Gene list: uterine endometrial cancer cell
Species: Homo sapiens
Database: Harmonizome dataset TISSUES Text-mining Tissue Protein Expression Evidence Scores
Description: More than 95% of uterine cancers arise in the endometrium. Endometrial cancer develops when the cells that make up the endometrium become abnormal and grow uncontrollably. (BRENDA Tissue and Enzyme Source Ontology, BTO_0003871)
Set type: tissue
Association: protein-tissue associations from automated text-mining of biomedical literature
Measurement: association by text-mining

Genes (167):
ESR1, PGR, AKT1, PTEN, GPER1, COPZ2, CGRRF1, CDC42SE2, GNRH2, ESR2, CCND1, RB1, MTOR, TP53, GLO1, CRELD1, HDAC9, TNS1, CASP3, ARHGAP19, RPS6KA6, BAX, IGFBP3, TUBB4B, PPME1,
HINT2, IGF1, PAEP, EMP2, CHFR, CDH1, AKT2, GNRH1, MAP1LC3A, AGR3, TYMP, THEMIS2, MTDH, MMP2, MACROD1, HERC5, FOXO1, OTUB1, TERT, FGFR2, CDKN1A, PLEKHF1, HIF1AN, PTGS2, DNMT1,
TP53AIP1, H1-4, AHR, DNMT3B, SLC2A14, STAT3, CASP8, MAPK3, BRD7, HPN, PLXNA3, PCNA, MLH1, EIF4EBP1, CTSD, LEPR, CDC25C, EGLN1, EIF2AK3, FGF2, AKT3, ECHS1, KCNH6, HSD17B1, PSMD10,
TNFSF10, CDK4, SLC2A6, SRSF5, XIAP, WEE1, SERPINA3, CYP1B1, PDCD10, G0S2, SLC25A27, SRSF3, SEMA3B, CDK8, MCM4, MCRIP2, ZEB2, JUN, TNFAIP2, EIF2AK2, LEP, MT1E, PAK4, ANTXR2, PELP1,
BIRC5, ANXA5, IGF1R, ERAP1, FOS, CCN1, FAXDC2, NCOA3, FZD10, TYK2, KSR1, FZD5, PIAS3, PPIA, KDM6A, STS, HOXB13, MMP9, HEATR6, PARP1, MIR203A, B4GALT6, RBL2, NRIP1, CYP1A1,
CCNG1, PTGS1, ITGB3, ERBB2, HSD3B2, IL11, BMI1, HRAS, PCCA, BRD4, PLXNA1, ZEB1, BIRC3, CCNE2, NRAS, CDH6, IFNB1, MSH2, CHEK1, GNRHR, SRC, HSD17B1P1, HECA, SULT1E1, MYBL2,
ITGA1, FGF4, SFRP4, GPBAR1, SPINT1, CCNE1, EGFR, KRAS, ZHX2, NR1I2, PIK3CB, BAD, ARHGAP35, LGMN, NTRK2, FOXC1, PPARG
